Curated Gene Ontology annotations of one organism
Evidence codes: EXP inferred from experiment; ISS sequence or structural similarity

glycerol metabolic process (biological process, GO:0006071)
- glpK (Glycerol kinase): involved in, ISS

glycerol kinase activity (molecular function, GO:0004370)
- glpK: enables, ISS

homoserine O-succinyltransferase activity (molecular function, GO:0008899)
- metAS (Homoserine O-succinyltransferase): enables, EXP PMID:28581482

protein homodimerization activity (molecular function, GO:0042803)
- hemF (Oxygen-dependent coproporphyrinogen-III oxidase): enables, ISS

ribonucleoside triphosphate phosphatase activity (molecular function, GO:0017111)
- Shew185_3554 (Inosine/xanthosine triphosphatase): enables, ISS

transaldolase activity (molecular function, GO:0004801)
- tal (Transaldolase): enables, ISS

Organism: Shewanella baltica OS185
